UBE2N
Homo sapiens, miEAA, miRTarBase mature

microRNAs (48):
- hsa-miR-1275
- hsa-miR-128-3p
- hsa-miR-1296-3p
- hsa-miR-149-5p
- hsa-miR-20b-3p
- hsa-miR-21-5p
- hsa-miR-2114-5p
- hsa-miR-221-3p
- hsa-miR-222-3p
- hsa-miR-224-3p
- hsa-miR-2392
- hsa-miR-3137
- hsa-miR-3646
- hsa-miR-3664-3p
- hsa-miR-4267
- hsa-miR-4268
- hsa-miR-4433a-3p
- hsa-miR-4470
- hsa-miR-4525
- hsa-miR-4665-5p
- hsa-miR-4694-3p
- hsa-miR-4695-5p
- hsa-miR-4723-5p
- hsa-miR-4727-3p
- hsa-miR-4768-3p
- hsa-miR-4794
- hsa-miR-497-3p
- hsa-miR-5010-5p
- hsa-miR-5093
- hsa-miR-5197-5p
- hsa-miR-522-3p
- hsa-miR-548c-3p
- hsa-miR-548e-5p
- hsa-miR-5588-3p
- hsa-miR-5698
- hsa-miR-6510-5p
- hsa-miR-664a-5p
- hsa-miR-665
- hsa-miR-6729-3p
- hsa-miR-6736-3p
- hsa-miR-6793-3p
- hsa-miR-6870-5p
- hsa-miR-7111-5p
- hsa-miR-744-5p
- hsa-miR-7977
- hsa-miR-877-5p
- hsa-miR-892b
- hsa-miR-96-5p
